Organism: Homo sapiens
Source: DisGeNET, all sources
Class: Anatomical Abnormality

Score below 0.1, mostly text-mined (6):
- CALM1 (calmodulin 1)
- CALM2 (calmodulin 2)
- CALM3 (calmodulin 3)
- KRIT1 (KRIT1 ankyrin repeat containing)
- TCIRG1 (T cell immune regulator 1, ATPase H+ transporting V0 subunit a3)
- CAMKMT (calmodulin-lysine N-methyltransferase)

Disease: Varus angulation
UMLS: C0432593
